GO Molecular Function 2018
Organism: Drosophila melanogaster
Source: FlyEnrichr
Each entry lists genes annotated to a Gene Ontology molecular function.

## dolichyl-diphosphooligosaccharide-protein glycotransferase activity (GO:0004579)
Genes: CG33303, Ostgamma, Stt3B, Ost48, OstDelta, CG33774

## protein carboxyl O-methyltransferase activity (GO:0051998)
Genes: Pcmt, CG2921, CG11475, CG4161, CG11474

## PDZ domain binding (GO:0030165)
Genes: rst, Rala, Desi, nkd, Pten, fz2, CG4537

## voltage-gated calcium channel activity (GO:0005245)
Genes: Ca-beta, cac, stol, stj, stg1, Ca-alpha1D, Ca-alpha1T

## poly(A) binding (GO:0008143)
Genes: CG4612, Pabp2, Nab2, ssx, Sxl, Ddx1, shep, pAbp

## protein-lysine N-methyltransferase activity (GO:0016279)
Genes: CG7889, egg, CG5013, Mnn1, Set2, CG10947, G9a

## 5'-3' exonuclease activity (GO:0008409)
Genes: CG18809, tos, Rai1, PolQ, Snm1, Rat1, Gen, Cpsf73

## pyruvate transmembrane transporter activity (GO:0050833)
Genes: Indy-2, Mpc1, CG9399, Indy, CG32832, CG9396

## NEDD8-specific protease activity (GO:0019784)
Genes: Den1, CSN8, CSN5, CSN4, CG4968

## histone methyltransferase activity (H3-K27 specific) (GO:0046976)
Genes: E(z), Su(z)12, esc, Caf1-55, escl

## histone methyltransferase activity (H3-K9 specific) (GO:0046974)
Genes: E(z), Su(var)3-9, esc, egg, Caf1-55

## myosin heavy chain binding (GO:0032036)
Genes: Mlc-c, sqh, mib2, CLIP-190, Cam

## calcium-dependent protein serine/threonine phosphatase activity (GO:0004723)
Genes: Pp2B-14D, CanA1, Cib2, rdgC, CanA-14F

## histone kinase activity (GO:0035173)
Genes: ball, tefu, Cdc7, aurB, aurA

## POZ domain binding (GO:0031208)
Genes: lolal, Taf3, bip1, Cp190, mod(mdg4), ttk, psq, Trl

## SH3/SH2 adaptor activity (GO:0005070)
Genes: PVRAP, dos, Crk, drk, dock

## steroid hydroxylase activity (GO:0008395)
Genes: sad, phtm, Cyp18a1, dib, shd

## AT DNA binding (GO:0003680)
Genes: bab2, bab1, HmgD, sqd, D1

## SH3 domain binding (GO:0017124)
Genes: mim, RhoGAP92B, cindr, Dab, ena, Pak, Pi3K92E, Cbl

## cysteine-type endopeptidase activator activity involved in apoptotic process (GO:0008656)
Genes: CtsL1, CtsL2, Dark, Dredd, CtsK1, CtsK2

## calcitonin receptor activity (GO:0004948)
Genes: Dh44-R1, hec, Pdfr, Dh44-R2, Dh31-R

## GDP-dissociation inhibitor activity (GO:0005092)
Genes: RhoGDI, pins, Gdi, loco, Dhit

## cysteine-type endopeptidase inhibitor activity (GO:0004869)
Genes: Bruce, Spn42Da, Diap2, Diap1, sigmar, cer

## ubiquitin-specific protease binding (GO:1990381)
Genes: CG6923, Diap1, Myc, ago, gzl, sip3

## inorganic phosphate transmembrane transporter activity (GO:0005315)
Genes: Mpcp2, Mpcp1, Dic1, Dic3, NaPi-III

## thiosulfate transmembrane transporter activity (GO:0015117)
Genes: Dic1, Dic2, Dic3, CG16736, Dic4, Bmcp

## oxaloacetate transmembrane transporter activity (GO:0015131)
Genes: Dic1, Dic2, Dic3, CG16736, Dic4, Bmcp

## cysteine-type endopeptidase activity involved in apoptotic process (GO:0097153)
Genes: Decay, Dredd, Dronc, Dcp-1, Damm, Drice, Strica

## L-glutamate transmembrane transporter activity (GO:0005313)
Genes: GC2, VGlut, GC1, Eaat1, dmGlut, Eaat2, aralar1

## L-aspartate transmembrane transporter activity (GO:0015183)
Genes: GC2, GC1, Eaat1, Eaat2, aralar1

## mannosyl-oligosaccharide 1,2-alpha-mannosidase activity (GO:0004571)
Genes: Edem2, Edem1, LManII, alpha-Man-Ib, alpha-Man-IIb, alpha-Man-Ic, LManI, alpha-Man-Ia

## lysophosphatidic acid acyltransferase activity (GO:0042171)
Genes: Agpat4, EndoB, EndoA, Agpat3, Agpat1, Agpat2

## 2 iron, 2 sulfur cluster binding (GO:0051537)
Genes: fh, CG13623, ry, Fdx1, IscU, MagR, mtDNA-helicase, SdhB

## ferrous iron binding (GO:0008198)
Genes: Fer3HCH, fh, Fer1HCH, IscU, Fer2LCH, AlkB

## Hsp70 protein binding (GO:0030544)
Genes: CG15120, spag, CG17349, HIP-R, Fic, HIP

## microtubule-severing ATPase activity (GO:0008568)
Genes: kat-60L1, Vps4, kat80, Fign, Kat60, spas, CG10793

## fucosyltransferase activity (GO:0008417)
Genes: O-fut1, FucTB, FucTA, FucTD, O-fut2, FucTC, FucT6

## ADP-ribosylation factor binding (GO:0030306)
Genes: GCC88, GCC185, Golgin245, Golgin97, nuf

## voltage-gated anion channel activity (GO:0008308)
Genes: GPHR, subdued, porin, ClC-b, Porin2, ClC-c

## gamma-aminobutyric acid:sodium symporter activity (GO:0005332)
Genes: blot, CG31904, CG13795, Gat, CG13796, CG33296, CG13793, CG13794

